# factor XI deficiency

Organism: Homo sapiens
Source: Alliance of Genome Resources disease annotations
Evidence codes: IAGP association of genotype and phenotype; IEA electronic annotation

A hemophilia that is characterized by deficiency of factor XI clotting factor and mild prolonged bleeding, especially of mucosal sites following trauma, and has material basis in homozygous, compound heterozygous, or heterozygous mutation of the coagulation factor XI gene of chromosome 4q35.2.

Associated genes (1):
- F11 (coagulation factor XI): implicated, IAGP PMID:11127865; IAGP PMID:2813350; IAGP PMID:10706758; 1 more | implicated via orthology, IEA based on F11 (Mmu)

Identifier: DOID:2229
Synonyms: congenital factor XI deficiency; F11 deficiency; F11-RELATED CONDITION; factor XI deficiencies; hemophilia C; hereditary factor XI deficiency disease
Parent terms: is a autosomal genetic disease; is a hemophilia; is a hemorrhagic disease; is a Inherited Blood Coagulation Disease; is a Coagulation Protein Disorders
